GO term: histone reader activity
Species: Candida tropicalis MYA-3404
Database: Gene Ontology annotations
Description: A chromatin adaptor activity that brings together a protein and a specific form of histone, either modified by a post-translational modification, or the unmodified form. Histone readers have roles in many processes, including in centromere function or in modulating the accessibility of cis-regulatory regions to the transcription machinery.
Identifier: GO:0140566
Synonyms: histone reader
Parent terms: is a chromatin-protein adaptor activity
Aspect: molecular function
Evidence codes: IEA electronic annotation

Genes annotated directly (1):
- BDF1 (chromatin-binding protein): enables, IEA
